ABarappa
Caenorhabditis elegans, Alliance of Genome Resources curated wild-type expression

embryonic cell

Identifier: WBbt:0006005
Parent terms: is a embryonic cell

Genes expressed here (4):
- elt-6 (Transcription factor elt-6): (Nematoda Life Stage, in situ reporter) PMID:11532911
- cnd-1 (Neurogenic differentiation factor 1): (Nematoda Life Stage, in situ reporter) PMID:18587405
- hlh-2 (Helix-loop-helix protein hlh-2): (Nematoda Life Stage, immunohistochemistry) PMID:9187144
- egl-18 (Putative transcription factor egl-18): (Nematoda Life Stage, in situ reporter) PMID:11532911
